Organism: Sus scrofa
Source: Gene Ontology annotations
Aspect: biological process
Evidence codes: IEA electronic annotation

Genes annotated directly: involved in, IEA (22):
- ACP4 (acid phosphatase 4)
- APOE (apolipoprotein E)
- CIB1 (calcium and integrin binding 1)
- DRAXIN (dorsal inhibitory axon guidance protein)
- EFNB2 (ephrin B2)
- EPHA4 (EPH receptor A4)
- GAK (cyclin G associated kinase)
- GFI1 (growth factor independent 1 transcriptional repressor)
- KANK1 (KN motif and ankyrin repeat domains 1)
- MAG (myelin associated glycoprotein)
- MYLIP (myosin regulatory light chain interacting protein)
- NEU4 (neuraminidase 4)
- RTN4R (reticulon 4 receptor)
- RTN4RL2 (reticulon 4 receptor like 2)
- SEMA3A (semaphorin 3A)
- SLIT2 (slit guidance ligand 2)
- SNAPIN (SNAP associated protein)
- SPOCK1 (SPARC (osteonectin), cwcv and kazal like domains proteoglycan 1)
- STMN2 (stathmin 2)
- TSKU (tsukushi, small leucine rich proteoglycan)
- WNT3A (Wnt family member 3A)
- ZNF365 (zinc finger protein 365)

Further genes annotated to more specific terms (19):
BCL11A CDKL3 DIP2B EFNA1 EPHA7 FIGNL2 INPP5F KIAA0319 KREMEN1 LOC100511379 LRP4 MAP2 MT3 NLGN1 RTN4 SEMA3G ULK1 ULK2 ZNF296

GO term: negative regulation of neuron projection development
Any process that decreases the rate, frequency or extent of neuron projection development. Neuron projection development is the process whose specific outcome is the progression of a neuron projection over time, from its formation to the mature structure. A neuron projection is any process extending from a neural cell, such as axons or dendrites (collectively called neurites).
Identifier: GO:0010977
Parent terms: is a regulation of neuron projection development; is a negative regulation of cell projection organization
Regulates: negatively regulates neuron projection development
Child terms with annotated genes: negative regulation of axonogenesis (11); negative regulation of dendritic spine morphogenesis (2); negative regulation of neuron projection regeneration (5); negative regulation of axon guidance (1); negative regulation of dendrite development (4)
